ZBTB44 (zinc finger and BTB domain containing 44)
Homo sapiens, ChEA3, ARCHS4 co-expression library

Content: the 300 genes whose expression follows the factor's most closely across public RNA-seq samples

Co-expressed genes (300):
TERF1, CRIPTO, L1TD1, USP44, SPINT5P, POLR3G, PHC1, EIF3E, NR6A1, SKIL, QSER1, HELLS, CFL1, G3BP1, RIF1, DCP2, SINHCAF, MDN1, RHOC, PTBP3, LNPEP, ARFGEF1, ARID2, SMG1, TBL1XR1,
TLK1, JADE1, MYDGF, EIF4B, AEBP2, MSH2, XPO4, USP34, BAG4, PCMTD1, ZFP42, MLF2, AASS, INO80D, VSIG10, OGT, DYRK1A, FOXN3, ATP6AP1, COPE, THRAP3, UGP2, PSIP1, DCUN1D1, PTAR1,
AGL, UBR3, TASOR, NANOG, TMED9, NUFIP2, SDF4, DPPA4, PDE7A, PRELID1, CHCHD2, TRIM71, ANKRD18CP, JPH1, CSNK1A1, ZNF121, PALS2, SET, USP24, RBM26, DDX6, ELK4, PDS5B, PPP6R3, ARID1B,
HHLA1, ZNF518A, CLTA, ATP11C, VRTN, MYSM1, BPTF, SLC16A1, PCBP3, UBR5, CNMD, XPO1, MYL6, USO1, PPM1A, PAFAH1B2, PPP1CB, KDELR2, RBM27, TPT1, NCAPGP1, MGA, CACUL1, FTH1, JARID2,
LSM12, AP2S1, NAA15, PCMTD2, PUM2, BIRC6, MBTD1, DNMT3B, VPS13A, EIF2S3, FAM50A, ABHD12B, SMAD4, FAM117B, DICER1, ZBTB37, BCLAF1, RTL8C, ATM, HM13, BLTP1, BEND4, PPP4C, SRSF6, NF1,
MIER1, EPS15, ANP32E, ENAH, PPM1B, ZIC2, CD151, PPP1R3A, RNH1, CPSF2, RAB5C, NAP1L1, NSD1, CD63, MARCHF7, STRN, SESN3, SHPRH, MED13L, GPBP1L1, TTN, GUK1, TXLNB, SENP6, NPM1,
VPS13C, NUP50, NEB, RBM42, LMAN2, BCAT1, EIF4E, CYC1, NR2C2, PLOD3, DNMT3A, N4BP2, TSPYL1, DDX17, CMYA5, TNFRSF12A, PTEN, ATP8A1, NUDT21, SLC7A3, LRBA, USP9X, CRIPTO3, ZYG11B, PFN1,
TMEM33, APPL1, PCM1, TBPL1, PDLIM7, DAP, VPS13D, APELA, CREB1, ECPAS, ARF1, TMEM245, TNRC6B, MEX3C, TIAL1, ATP6V0C, PDS5A, IREB2, AURKAIP1, KPNA4, PIK3CA, SCAF8, CD2AP, SURF4, PSMA7,
BEND3, BRWD3, CCDC124, LIN7C, N4BP2L2, HAUS6, RAD21, NUDC, ERBIN, MIB1, ALMS1, CYB5R3, MORF4L1, USF3, RB1CC1, IPO5, HERC1, SALL4, PAWR, EIF4EBP2, SEPHS1, ADRM1, GPX4, PRKAA2, CORO1B,
MYOT, PPIB, JMJD1C, MSH6, DDI2, MAP3K1, RANBP2, PSMD8, MYBPC1, LARS1, XRCC5, BRI3, EDF1, TRDN, PHIP, ICE2, TSPAN4, SIRT1, AGO1, ABHD12, SOS2, ZFX, CNOT1, ADNP, SP1,
HIPK3, MBNL1, RRP15, CEP192, CD276, RMND5A, P4HB, SIX1, PANK3, GTF2A1, NLGN4X, DNAJA2, TMEM41B, GABARAP, SMARCB1, ATP6V1F, ZC3H11A, BRWD1, SRSF10, OTUD4, PLD3, PDZD8, USP13, ANKRD40, AP1S1,
HGS, CDCA7L, ARF5, DRAP1, GPBP1, RNF169, CBX5, CHMP1A, RAB11B, MRPL41, SLC25A1, OSBPL8, MACF1, AMPD1, PUS7L, BARD1, IRF2BP2, ELOVL1, ADAMTS19, FNIP1, SLC39A10, PTPN4, STK26, NCOA2, AFF1
